Organism: Homo sapiens
Source: GenCC gene-disease validity submissions

Genes (1):
- AIP (AHR interacting HSP90 co-chaperone): supportive (autosomal dominant, Orphanet) PMID:22720333

Disease: familial isolated pituitary adenoma
Identifier: MONDO:0017824
